LINC01714 (long independently transcribed non-coding RNA 1714)
Homo sapiens, LncTarD

Positively regulated targets (1):
- FOXO3 (forkhead box O3): Cholangiocarcinoma, Phosphorylation, cell proliferation(-);cell migration(-);cell invasion(-);chemoresistance(+); PMID 31902744
